Organism: Homo sapiens
Source: Probes & Drugs

Targets (11):
- AMPC: biochemical pActivity 6.1
- FBXO3 (F-box protein 3): biochemical pActivity 4.45
- GAA (alpha glucosidase): biochemical pActivity 5.0
- HTT (huntingtin): biochemical pActivity 4.8
- KDM4E (lysine demethylase 4E): biochemical pActivity 4.45
- KMT2A (lysine methyltransferase 2A): biochemical pActivity 4.58
- LMNA (lamin A/C): biochemical pActivity 4.9
- MAPK1 (mitogen-activated protein kinase 1): biochemical pActivity 4.55
- MAPT (microtubule associated protein tau): biochemical pActivity 5.5
- MEN1 (menin 1): biochemical pActivity 4.58
- RORC (RAR related orphan receptor C): biochemical pActivity 5.55

Compound: PD231428
